Organism: Schizosaccharomyces pombe
Source: Gene Ontology annotations
Aspect: biological process
Evidence codes: IBA biological aspect of ancestor; IEA electronic annotation; NAS non-traceable author statement

Genes annotated directly (12):
- dpb3 (DNA polymerase epsilon Dpb3): involved in, NAS PMID:9605404; IBA
- rfc2: involved in, NAS PMID:15952889; IBA
- rfc3: involved in, NAS PMID:15952889; IBA
- dpb4 (DNA polymerase epsilon subunit Dpb4): involved in, NAS PMID:9605404
- pob3 (histone H2A-H2B chaperone, FACT complex subunit Pob3): involved in, NAS PMID:17614284
- spt16 (histone H2A-H2B chaperone, FACT complex subunit Spt16): involved in, NAS PMID:17614284
- cdc6 (DNA-directed DNA polymerase delta Cdc6): involved in, IBA; IEA
- cdc20 (DNA polymerase epsilon catalytic subunit Cdc20): involved in, NAS PMID:9605404
- rfc1: involved in, NAS PMID:15952889
- rfc4: involved in, NAS PMID:15952889; IBA
- dpb2 (DNA polymerase epsilon catalytic subunit B Dpb2): involved in, NAS PMID:9605404; IEA; IBA
- rfc5: involved in, NAS PMID:15952889; IBA

Genes annotated directly: involved in, IBA (5):
- cdm1 (DNA polymerase delta subunit Cdm1)
- crb3 (rixosome complex WD repeat subunit Crb3)
- mcb1 (mini-chromosome maintenance complex-binding protein mcb1)
- mcl1 (DNA polymerase alpha accessory factor Mcl1)
- mgs1

Genes annotated directly: involved in, IEA (5):
- ctf18 (Ctf18 RFC-like complex subunit Ctf18)
- orc1 (origin recognition complex subunit Orc1)
- sld5 (GINS complex subunit Sld5)
- spp1 (DNA primase catalytic subunit Spp1)
- spp2 (DNA primase large subunit Spp2)

Complexes and other annotated entities (3):
- DNA polymerase epsilon complex: involved in, NAS PMID:9605404
- DNA replication factor C complex, RFC1 variant: involved in, NAS PMID:15952889
- FACT complex: involved in, NAS PMID:17614284

Further genes annotated to more specific terms (87):
- adl1 (DNA ligase)
- cdc1 (DNA-directed DNA polymerase delta subunit Cdc1)
- cdc17
- cdc18 (MCM loader)
- cdc23 (MCM-associated protein Mcm10)
- cdc24
- cdc27 (DNA polymerase delta subunit Cdc27)
- cdc45
- cdt1
- chl1 (ATP-dependent DNA helicase Chl1)
- ctp1 (CtIP family endonuclease)
- dna2
- drc1
- elg1
- eme1 (Holliday junction resolvase subunit Eme1)
- exo1 (exonuclease I Exo1)
- fbh1 (DNA helicase I, ubiquitin ligase F-box adaptor Fbh1)
- fft3 (protein Fft3)
- fml1 (ATP-dependent 3' to 5' DNA helicase)
- fml2 (ATP-dependent 3'-5'-directionality DNA helicase fml2)
- hsk1 (Dbf4(Dfp1)-dependent protein kinase Hsk1)
- lsd1 (histone demethylase SWIRM1)
- mcm2 (MCM DNA helicase complex subunit Mcm2)
- mcm3 (MCM DNA helicase complex subunit Mcm3)
- mcm4 (MCM DNA helicase complex subunit Mcm4)
- mcm5 (MCM DNA helicase complex subunit Mcm5)
- mcm6 (MCM DNA helicase complex subunit Mcm6)
- mcm7
- mhf1 (protein mhf1)
- mhf2 (FANCM-MHF complex subunit Mhf2)
- mms1 (E3 ubiquitin ligase complex subunit Mms1)
- mrc1 (claspin)
- mus7 (DNA repair protein Mus7/Mms22)
- mus81 (Holliday junction resolvase subunit Mus81)
- noc3 (Noc2p-Noc3p complex subunit Noc3)
- npp106 (nucleoporin Npp106)
- nup132 (nucleoporin, WD repeat Nup132)
- orc2 (origin recognition complex subunit Orc2)
- orc3 (origin recognition complex subunit Orp3)
- orc4 (origin recognition complex subunit Orc4)
- orc5 (origin recognition complex subunit Orc5)
- orc6 (origin recognition complex subunit Orc6)
- pcf1 (histone H3-H4 chaperone, CAF assembly factor (CAF-1) complex subunit A Pcf1)
- pcf2 (CAF assembly factor complex subunit B Pcf2)
- pcf3 (CAF assembly factor complex subunit B Pcf3)
- pcn1 (DNA polymerase delta processivity factor)
- pfh1 (DNA repair and recombination protein)
- pku70 (Ku domain protein Pku70)
- pli1 (SUMO E3 ligase Pli1)
- pmt3 (small ubiquitin-like modifier pmt3)
- pog1 (DNA polymerase)
- pol1 (DNA-directed DNA polymerase alpha catalytic subunit POL1)
- psf1 (GINS complex subunit Psf1)
- psf2 (GINS complex subunit Psf2)
- psf3 (GINS complex subunit Psf3)
- rad4 (BRCT domain protein Rad4)
- rad50 (DNA repair protein Rad50)
- rad51 (RecA family recombinase RAD51)
- rad52 (DNA recombination mediator Rad52 (previously Rad22))
- rad60 (DNA repair protein, SUMO-related Rad60)
- rad8 (ATP-dependent chromatin remodeller/ubiquitin-protein ligase E3 Rad8)
- reb1 (RNA polymerase I transcription termination factor/ RNA polymerase II transcription factor Reb1)
- rem1 (meiosis specific cyclin Rem1)
- rfp1 (SUMO-targeted ubiquitin-protein ligase subunit Rfp1)
- rfp2 (SUMO-targeted ubiquitin-protein ligase subunit Rfp2)
- rnh1 (ribonuclease H Rnh1)
- rnh201 (ribonuclease H2 complex subunit Rnh201)
- rnh202 (ribonuclease H2 complex subunit)
- rnh203 (ribonuclease H2 complex subunit)
- rpn10 (proteasome regulatory particle base subunit RPN10)
- rqh1 (RecQ type DNA helicase Rqh1)
- rtf1 (RNA polymerase I termination factor Rtf1)
- sap1 (switch-activating protein Sap1)
- sld3
- slx1 (structure-specific endonuclease catalytic subunit Slx1)
- slx4 (structure-specific endonuclease subunit Slx4)
- slx8 (SUMO-targeted ubiquitin-protein ligase E3 Slx8)
- spb70 (DNA-directed DNA polymerase alpha subunit Spb70)
- SPOM_SPCC737.07C (DNA polymerase alpha-associated DNA helicase A)
- srs2 (UvrD subfamily ATP-dependent DNA helicase)
- ssb1
- ssb2 (single-stranded DNA-binding protein Ssb2)
- ssb3
- swi1
- swi3
- top3 (DNA topoisomerase III)
- ubp15 (ubiquitin hydrolase Ubp15)

GO term: DNA-templated DNA replication
A DNA replication process that uses parental DNA as a template for the DNA-dependent DNA polymerases that synthesize the new strands.
Identifier: GO:0006261
Synonyms: DNA-dependent DNA replication
Parent terms: is a DNA replication
Child terms with annotated genes: mitochondrial DNA replication (2); DNA replication, synthesis of primer (5); DNA replication initiation (33); DNA strand elongation involved in DNA replication (29); DNA replication termination (3); pre-replicative complex assembly (3); cell cycle DNA replication (69); DNA-templated DNA replication maintenance of fidelity (47)
